Organism: Homo sapiens
Source: miEAA, miRWalk GO mature

microRNAs (21):
- hsa-miR-1229-3p
- hsa-miR-124-3p
- hsa-miR-181b-5p
- hsa-miR-18a-5p
- hsa-miR-193b-3p
- hsa-miR-197-3p
- hsa-miR-221-3p
- hsa-miR-24-3p
- hsa-miR-25-3p
- hsa-miR-26b-5p
- hsa-miR-31-5p
- hsa-miR-320a-3p
- hsa-miR-324-3p
- hsa-miR-331-3p
- hsa-miR-335-5p
- hsa-miR-34a-5p
- hsa-miR-484
- hsa-miR-615-3p
- hsa-miR-769-3p
- hsa-miR-92a-3p
- hsa-miR-93-5p

microRNA set: GO0031011 ino80 complex
